# Sec61 translocon complex

Organism: Saccharomyces cerevisiae S288C
Source: Gene Ontology annotations
Aspect: cellular component
Evidence codes: IBA biological aspect of ancestor; IDA direct assay; IEA electronic annotation; IPI physical interaction

A translocon complex that contains a core heterotrimer of conserved alpha, beta and gamma subunits, and may contain additional proteins (translocon-associated proteins or TRAPs); in budding yeast the core proteins are Sec61p, Sbh1p, and Sss1p. The Sec61 translocon complex functions in cotranslational and posttranslational translocation events.

Genes annotated directly (5):
- SBH2 (Arf family guanine nucleotide exchange factor SBH2): part of, IEA
- SSS1 (translocon subunit SSS1): part of, IPI PMID:20826819; IDA PMID:7758110; IDA PMID:8612571
- SEC61 (translocon subunit SEC61): part of, IPI PMID:20826819; IDA PMID:8612571; IDA PMID:9252322; IBA
- SBH1 (Arf family guanine nucleotide exchange factor SBH1): part of, IPI PMID:20826819; IDA PMID:7758110; IDA PMID:8612571; IEA; 1 more
- SSH1 (Ssh1p): part of, IBA

Identifier: GO:0005784
Parent terms: is a translocon complex
